negative regulation of cellular response to hypoxia (GO:1900038)
Homo sapiens, miEAA, GO Annotations indirect mature

microRNAs (131):
- hsa-let-7a-5p
- hsa-miR-498-5p
- hsa-miR-216a-3p
- hsa-miR-30d-5p
- hsa-miR-4500
- hsa-miR-3609
- hsa-miR-204-5p
- hsa-miR-519b-3p
- hsa-miR-335-5p
- hsa-miR-3937
- hsa-miR-202-3p
- hsa-miR-193b-3p
- hsa-miR-519c-3p
- hsa-miR-29b-2-5p
- hsa-miR-4458
- hsa-miR-1911-3p
- hsa-miR-143-5p
- hsa-miR-3129-3p
- hsa-miR-210-3p
- hsa-miR-548az-5p
- hsa-miR-4645-5p
- hsa-miR-519d-3p
- hsa-miR-128-3p
- hsa-miR-1271-5p
- hsa-miR-193a-3p
- hsa-miR-331-5p
- hsa-miR-3180-5p
- hsa-miR-6509-5p
- hsa-miR-92a-3p
- hsa-miR-891a-3p
- hsa-miR-4735-5p
- hsa-miR-9-5p
- hsa-miR-490-5p
- hsa-miR-4766-3p
- hsa-miR-18a-5p
- hsa-miR-22-5p
- hsa-miR-664b-3p
- hsa-miR-548t-5p
- hsa-miR-24-3p
- hsa-miR-5584-3p
- hsa-miR-411-5p
- hsa-miR-93-5p
- hsa-miR-96-5p
- hsa-miR-374b-3p
- hsa-miR-30a-5p
- hsa-miR-30e-5p
- hsa-miR-3681-3p
- hsa-miR-5011-3p
- hsa-miR-623
- hsa-miR-1261
- hsa-miR-320a-3p
- hsa-miR-585-5p
- hsa-miR-6832-3p
- hsa-miR-221-3p
- hsa-miR-7844-5p
- hsa-let-7g-5p
- hsa-miR-4729
- hsa-miR-1228-3p
- hsa-miR-759
- hsa-miR-4277
- hsa-miR-10a-5p
- hsa-miR-10b-5p
- hsa-miR-4796-3p
- hsa-miR-519a-3p
- hsa-miR-4755-5p
- hsa-miR-3681-5p
- hsa-miR-196a-3p
- hsa-miR-4775
- hsa-let-7i-5p
- hsa-miR-376c-5p
- hsa-miR-98-5p
- hsa-miR-597-5p
- hsa-miR-18a-3p
- hsa-miR-20b-5p
- hsa-let-7f-5p
- hsa-miR-579-3p
- hsa-miR-17-5p
- hsa-miR-183-5p
- hsa-miR-5696
- hsa-miR-590-3p
- hsa-miR-526b-3p
- hsa-miR-376b-5p
- hsa-let-7d-5p
- hsa-miR-106b-5p
- hsa-miR-20a-5p
- hsa-miR-548p
- hsa-miR-30b-5p
- hsa-miR-376a-2-5p
- hsa-miR-4797-5p
- hsa-miR-5006-3p
- hsa-miR-592
- hsa-miR-936
- hsa-miR-4733-3p
- hsa-let-7e-5p
- hsa-miR-106a-5p
- hsa-miR-132-3p
- hsa-miR-100-5p
- hsa-miR-211-5p
- hsa-miR-505-3p
- hsa-miR-4436b-5p
- hsa-let-7c-5p
- hsa-miR-34a-5p
- hsa-miR-140-3p
- hsa-miR-1255b-5p
- hsa-miR-548an
- hsa-miR-361-5p
- hsa-miR-892b
- hsa-miR-130b-3p
- hsa-miR-6849-5p
- hsa-miR-548ao-5p
- hsa-miR-676-5p
- hsa-miR-1255a
- hsa-miR-30c-5p
- hsa-miR-125a-5p
- hsa-miR-4275
- hsa-miR-3128
- hsa-miR-5583-5p
- hsa-let-7b-5p
- hsa-miR-509-3p
- hsa-miR-548ah-5p
- hsa-miR-4446-5p
- hsa-miR-548ax
- hsa-miR-605-5p
- hsa-miR-21-5p
- hsa-miR-182-5p
- hsa-miR-3910
- hsa-miR-6744-5p
- hsa-miR-377-3p
- hsa-miR-3124-3p
- hsa-miR-5693
- hsa-miR-4673
